# alpha-glucosidase activity

Organism: Homo sapiens
Source: Gene Ontology annotations
Aspect: molecular function
Evidence codes: EXP inferred from experiment; IDA direct assay; IEA electronic annotation; TAS traceable author statement

Catalysis of the hydrolysis of terminal, non-reducing alpha-linked alpha-D-glucose residue with release of alpha-D-glucose.

Genes annotated directly (3):
- GAA (alpha glucosidase): enables, EXP PMID:5264799; TAS
- GANAB (glucosidase II alpha subunit): enables, IDA PMID:28375157
- GANC (glucosidase alpha, neutral C): enables, IEA

Further genes annotated to more specific terms (5):
- AGL (amylo-alpha-1,6-glucosidase and 4-alpha-glucanotransferase)
- MGAM (maltase-glucoamylase)
- MGAM2 (maltase-glucoamylase 2 (putative))
- MOGS (mannosyl-oligosaccharide glucosidase)
- SI (sucrase-isomaltase)

Identifier: GO:0090599
Parent terms: is a glucosidase activity
Child terms with annotated genes: amylo-alpha-1,6-glucosidase activity (1); glucan 1,4-alpha-glucosidase activity (1); alpha-1,4-glucosidase activity (5); Glc3Man9GlcNAc2 oligosaccharide glucosidase activity (1); oligo-1,6-glucosidase activity (3); sucrose alpha-glucosidase activity (1); glucan 1,3-alpha-glucosidase activity (1); glucan 1,6-alpha-glucosidase activity (1); Glc2Man9GlcNAc2 oligosaccharide glucosidase activity (1)
